Organism: Rattus norvegicus
Source: Rat Genome Database disease ontology annotations
Evidence codes: ISO sequence orthology

Genes annotated directly (13):
- Ace2 (angiotensin converting enzyme 2): susceptibility, ISO PMID:20117248
- Aqp4 (aquaporin 4): disease progression, ISO PMID:21904632
- Cast (calpastatin): ISO PMID:16236382
- Cd36 (CD36 molecule): ISO PMID:17367535
- Clec12a (C-type lectin domain family 12, member A): ameliorates, ISO PMID:31269448
- Il1rl1 (interleukin 1 receptor-like 1): treatment, ISO PMID:25682948
- Il33 (interleukin 33): ISO PMID:25682948 | treatment, ISO PMID:25659095
- Jak3 (Janus kinase 3): ISO PMID:22363534
- Lta (lymphotoxin alpha): ISO PMID:12021316
- Nrg1 (neuregulin 1): ISO PMID:29636063 | treatment, ISO PMID:24433482
- Pik3cg (phosphatidylinositol-4,5-bisphosphate 3-kinase, catalytic subunit gamma): ISO PMID:25775137
- Prkaa2 (protein kinase AMP-activated catalytic subunit alpha 2): ISO PMID:29107705
- Tnfrsf1b (TNF receptor superfamily member 1B): ISO PMID:12228317

Disease: cerebral malaria
A malaria that involves neurologic damage resulting from blockage of the blood vessels, caused due to the infection of the red blood cells by Plasmodium species.
Identifier: DOID:14069
Synonyms: malarial encephalitis; Malaria Meningitis
Parent terms: is a malaria; is a Central Nervous System Protozoal Infections
